histone H3K4 acetyltransferase activity
Candidozyma auris, Gene Ontology annotations

Catalysis of the reaction: acetyl-CoA + histone H3 L-lysine (position 4) = CoA + histone H3 N6-acetyl-L-lysine (position 4).

Identifier: GO:0044016
Synonyms: histone acetylase activity (H3-K4 specific); histone acetyltransferase activity (H3-K4 specific); histone H3-K4 acetyltransferase activity; histone lysine N-acetyltransferase activity (H3-K4 specific)
Parent terms: is a histone H3 acetyltransferase activity
Aspect: molecular function
Evidence codes: IEA electronic annotation

Genes annotated directly (1):
- B9J08_003814: enables, IEA
